Cell type: Immune cell, Heart
Species: Homo sapiens
Database: CellMarker 2.0
Cell Ontology: CL:0000738
Papers: Sex-Specific Control of Human Heart Maturation by the Progesterone Receptor. Circulation 2021 (PMID 33682422)
Tissue: Heart
Condition: normal

Marker genes (1):
- PTPRC (protein tyrosine phosphatase receptor type C): experiment (PMID 33682422)
